# P4HA3

Organism: Homo sapiens
Source: Harmonizome dataset Pathway Commons Protein-Protein Interactions
Set type: interacting protein
Association: protein-protein associations from low-throughput or high-throughput protein-protein interaction data
Measurement: association by data aggregation

prolyl 4-hydroxylase, alpha polypeptide III. This gene encodes a component of prolyl 4-hydroxylase, a key enzyme in collagen synthesis composed of two identical alpha subunits and two beta subunits. The encoded protein is one of several different types of alpha subunits and provides the major part of the catalytic site of the active enzyme. In collagen and related proteins, prolyl 4-hydroxylase catalyzes the formation of 4-hydroxyproline that is essential to the proper three-dimensional folding of newly synthesized procollagen chains. Alternative splicing results in multiple transcript variants. [provided by RefSeq, Jan 2014] (NCBI Entrez Gene Database, 283208)

Genes (3):
- NDN (necdin, MAGE family member)
- P4HB (prolyl 4-hydroxylase subunit beta)
- PDIA2 (protein disulfide isomerase family A member 2)

Link: http://www.ncbi.nlm.nih.gov/gene/283208
